Organism: Homo sapiens
Source: Harmonizome dataset ENCODE Transcription Factor Binding Site Profiles
Set type: transcription factor binding site profile
Association: gene-transcription factor binding site profile associations by binding of transcription factor near transcription start site of gene in cell line
Measurement: transcription factor DNA-binding by ChIP-seq

Genes (1684):
AAGAB, AAK1, AASDHPPT, AASS, ABAT, ABCA12, ABCB1, ABCC11, ABHD11, ABT1, ACAD11, ACAD9, ACOX2, ACP3, ACP6, ADAM8, ADAR, ADARB1, ADAT2, ADCK1, ADGRF4, ADGRG1, ADGRG6, ADGRV1, ADIPOQ,
ADIRF, ADK, ADO, AFAP1, AFF1, AFF4, AGA, AGAP3, AGO2, AGR2, AGR3, AGXT, AHCY, AHNAK, AHSA1, AKAP1, AKAP11, ALDH3A1, ALDH3A2, ALDH4A1, ALDH7A1, ALG10, ALG5, ALOX12B, ALOXE3,
AMOTL1, AMOTL2, ANG, ANKRD1, ANKRD17, ANKRD18A, ANKRD2, ANKRD22, ANKRD34B, ANKRD50, ANLN, ANP32A, ANXA11, ANXA2, ANXA3, ANXA6, ANXA9, AP3M1, AP3S1, AP4B1, AP4E1, AP4M1, APBB2, APH1B, APOL4,
APRT, AQP1, ARF3, ARHGAP10, ARHGAP12, ARHGAP32, ARHGEF1, ARHGEF6, ARID1A, ARID5B, ARL6IP1, ARL6IP6, ARMC9, ARNT, ARRDC1-AS1, ARRDC4, ARSK, ARV1, ASAH1, ASF1A, ASH1L, ASIC3, ASPA, ASPM, ATAD2,
ATF6, ATG12, ATG14, ATG4C, ATIC, ATOSA, ATOX1, ATP1B1, ATP2A3, ATP5PB, ATP6V0A1, ATP6V0E1, ATP6V1G2, ATP8A1, ATP8B1, ATPSCKMT, ATR, ATRAID, ATXN2L, B3GNT6, B4GALT1, B4GALT3, BAG3, BANP, BATF,
BAZ1A, BCAP29, BCL2L1, BCL2L2, BCL2L2-PABPN1, BCL3, BCL6, BCL7C, BCL9L, BDKRB2, BFSP1, BHLHE40, BLNK, BMP5, BMPR1A, BMPR2, BNC1, BOP1, BPIFA4P, BRD3, BRIP1, BSG, BTBD19, BTG1, BTG2,
BTN3A3, BZW1, C10orf67, C18orf63, C1orf21, C1QBP, C1QTNF6, C2CD5, C2orf76, C3orf52, C6orf120, C6orf132, C6orf141, C8orf76, CA12, CA14, CABCOCO1, CACYBP, CALCR, CALM2, CAMK2G, CAP1, CAPN8, CAPRIN2, CARMIL1,
CASD1, CASKIN2, CASP14, CASP6, CAST, CASZ1, CATSPER3, CATSPERB, CAV1, CBLL1, CCDC120, CCDC122, CCDC148, CCDC159, CCDC174, CCDC83, CCDC9B, CCM2, CCN2, CCN5, CCNA2, CCNC, CCND1, CCNG2, CCNI,
CCT5, CD109, CD164, CD2AP, CD55, CD58, CD9, CDC42EP4, CDC42SE1, CDC73, CDCA7L, CDH1, CDH26, CDHR1, CDIPT, CDK12, CDK13, CDK17, CDK18, CDS1, CEACAM22P, CEACAM6, CEBPB, CELA2A, CEMP1,
CENPA, CENPL, CENPN, CENPP, CEP15, CEP350, CEP55, CEP97, CERS4, CFAP210, CFAP45, CFLAR, CHD1L, CHD6, CHD9, CHERP, CHML, CHPT1, CHRD, CHST15, CIB1, CIB3, CILK1, CIP2A, CIPC,
CISH, CITED2, CLASRP, CLCF1, CLCN6, CLDN22, CLDN24, CLDN4, CLEC4C, CLIP1, CLIP4, CLK1, CLN3, CLPB, CLTB, CLTC, CLU, CMBL, CMC2, CMPK2, CMTR2, CMYA5, CNDP1, CNKSR1, CNOT11,
CNOT8, CNST, COBLL1, COL12A1, COLEC12, COMMD1, COMMD2, COQ5, COQ8B, COX16, COX19, CPA3, CPOX, CREB3L1, CREBZF, CRH, CRIP1, CRIP2, CRKL, CRNDE, CROT, CRYBG2, CRYGC, CRYZL1, CSDE1,
CSKMT, CSNK1A1, CST6, CTBP2, CTCF, CTDSP1, CTDSP2, CTF1, CTNNAL1, CTR9, CUEDC1, CUL3, CXXC5, CYB561D1, CYB5D1, CYB5R4, CYP1A1, CYP1B1, CYP20A1, CYP27A1, CYP27B1, CYP3A43, CYP4F8, CYP51A1, CYRIB,
DAB2, DAP3, DARS2, DBF4B, DBI, DBR1, DBT, DCAF4, DCAF6, DCLRE1B, DCPH1, DCTN1, DCUN1D3, DCUN1D5, DDI2, DDIT4, DDOST, DDX20, DDX39A, DDX41, DDX54, DECR1, DENR, DEPDC1B, DERA,
DGUOK, DHCR24, DHFR2, DHRS7, DHX30, DHX37, DIPK1B, DKFZP434J0226, DKK1, DMBT1, DMPK, DMXL1, DMXL2, DNAAF5, DNAH14, DNAH3, DNAJC5B, DNMBP, DOCK11, DOK7, DOP1B, DRC4, DRC8, DRG1, DSCAM-AS1,
DSCAML1, DSTN, DTD2, DTNA, DTWD1, DUSP16, DUSP2, DYNLRB1, DYNLT4, DZIP3, EARS2, EBP, ECEL1P2, ECH1, ECI1, ECSIT, EDN1, EDRF1, EEF1A2, EFCAB10, EFCAB14, EFNA1, EGR1, EHF, EHMT1,
EIF2AK3, EIF2B5, EIF2S2, EIF4E, EIF4E2, EIF4ENIF1, ELF1, ELF3, ELK4, ELMOD2, ELOVL2, ELOVL4, ELOVL5, ELP2, ELP3, EMP2, ENC1, ENO1, ENO1-AS1, ENOX2, EPB41L5, EPOR, EPPK1, EPS8, ERAP2,
ERCC6, ERCC6L2, ERCC6L2-AS1, ERI2, ERLN, ESF1, ESR1, ESRP1, ESRP2, ESYT3, ETFA, EVI2A, EVPL, EVPLL, EWSR1, EXOG, EXOSC8, F7, FAM117B, FAM131A, FAM151B, FAM201A, FAM20B, FAM227B, FAM229B,
FAM32A, FAM3C, FAM43A, FAM53B, FAM53C, FANCB, FBXL18, FBXO11, FBXO36, FBXO43, FDFT1, FER, FER1L4, FFAR2, FHIP2A, FILIP1L, FKBP4, FLCN, FLJ37035, FLJ37201, FLJ42351, FLJ42393, FMN1, FMO9P, FMR1-AS1,
FNDC3A, FOS, FOSL2, FOXA1, FOXJ3, FOXP1, FRA10AC1, FRAT1, FREM2, FRS2, FRY, FST, FTCDNL1, FUNDC2, FUT8, FZD2, FZR1, G3BP2, GABPB1, GABPB1-IT1, GADD45A, GADD45B, GADD45G, GALNT12, GARIN2,
GARS1, GAS5, GATA3, GATA6, GBP2, GBP3, GCH1, GDPGP1, GEM, GEMIN8, GIN1, GINS2, GIPC1, GIPC2, GLDN, GLG1, GLRX2, GMEB1, GMFB, GNB1L, GNG10, GNG5, GOLT1A, GPD2, GPR39,
GPR87, GPRC5A, GPRC5C, GPSM2, GRAMD2B, GRB14, GREB1, GRHL1, GRHL2, GSE1, GSPT1, GSTP1, GTF2IRD2B, GTF3A, GTSF1L, GUCA2A, GUCA2B, GUSBP11, H2AC6, H2BC4, H3C3, H4C3, H4C4, H4C5, HABP2,
HACL2, HBA1, HBP1, HCFC1R1, HDAC2, HDAC7, HDGFL3, HEBP2, HERC1, HERPUD1, HES1, HES5, HEXA, HEXA-AS1, HEXIM1, HINT1, HIVEP1, HIVEP2, HLA-DRB6, HMCN1, HMG20B, HMGA1P7, HMGB2, HMGCL, HMOX2,
HNRNPK, HNRNPL, HNRNPUL1, HOXB4, HPF1, HPN, HPRT1, HS6ST2, HSD3B1, HSF1, HSP90AA1, HSPA8, HSPB1, HSPD1, HSPE1, HSPE1-MOB4, HSPH1, HTR5A, HUS1, HUWE1, HYAL3, HYAL4, HYOU1, ICAM4, ICAM5,
ICOS, ID1, IDE, IDH1, IER3, IER5, IFIT5, IFRD1, IFT43, IGFBP4, IGFL4, IGSF3, IGSF9, IHH, IKBKG, IKZF2, IL1RN, IL22RA2, IL2RB, IL38, IL6ST, INF2, INKA2, INO80, INSIG1,
INSL6, INTS6, IQCH, IQCK, IQGAP2, IREB2, IRF2, IRF2BPL, ISCA2, ISG20, ITFG1, ITGA2, ITGA3, ITGAV, ITGB1, ITGB2, ITPKC, ITSN1, ITSN2, IVNS1ABP, IWS1, JADE2, JAG1, JARID2, JMJD6,
JOSD2, JUN, JUNB, JUP, KAT2B, KAZALD1, KBTBD3, KCNB2, KCNE3, KCNG3, KCNJ13, KCNK1, KCNK2, KCNMB1, KCTD3, KCTD5, KDM2A, KDSR, KEAP1, KIAA0319, KIAA1191, KIF11, KIF20B, KL, KLC1,
KLC2, KLF10, KLF4, KLF6, KLHDC10, KLHL40, KLHL41, KLHL5, KLHL9, KLK6, KLLN, KMO, KMT2A, KMT2E, KMT5A, KMT5C, KNOP1, KPNA2, KPNA7, KRT18, KRT23, KRT24, KRT3, KRT7, KRT8,
KRT80, KRTAP2-1, KRTAP3-1, KRTAP3-2, KRTDAP, LACC1, LAD1, LAMB2, LAMC1, LANCL2, LARP1, LARP4, LATS1, LCMT2, LCP1, LDAF1, LDHAL6A, LDLRAD1, LEO1, LFNG, LGALS8, LIN28A, LIN54, LIN7A, LINC00111,
LINC00112, LINC00189, LINC00222, LINC00273, LINC00323, LINC00339, LINC00479, LINC00482, LINC00862, LINC01465, LINC01555, LINC01588, LINC02908, LINC02913, LINC03033, LIPA, LIPT2, LMCD1, LMNB1, LNPEP, LOC100128361, LOC100129917, LOC100130264, LOC100130417, LOC100130880,
LOC100131257, LOC100132735, LOC100288748, LOC100505795, LOC100506023, LOC100506207, LOC100506497, LOC100506746, LOC100507217, LOC148709, LOC284080, LOC285629, LOC339807, LOC344967, LOC374443, LOC647323, LOC81691, LOC90246, LOXL4, LPP, LPP-AS2, LRATD2, LRBA, LRIG2, LRRC1,
LRRC15, LRRD1, LSM14A, LSMEM1, LSR, LURAP1L, LY6E, LY6E-DT, LY6S-AS1, LYRM1, MACC1, MACIR, MACROD1, MAGED2, MAGI1, MAL2, MALL, MAML3, MAN2C1, MANSC4, MAP10, MAP1S, MAP3K3, MAP7, MAPDA,
MAPK10, MAPK13, MAPK6, MAPKAPK3, MARCHF4, MARCHF7, MARVELD2, MAT1A, MATCAP2, MAZ, MBLAC2, MBNL1, MBOAT2, MBOAT7, MBTPS1, MCAT, MCCC2, MCM7, MDC1, MDH1, MDH2, MDM4, ME1, ME3, MECOM,
MED13L, MEIS1, MESP2, MESTIT1, MET, METAP1, METTL13, METTL23, METTL2A, MFAP4, MGAT2, MGME1, MGP, MGST1, MGST3, MICOS10, MICOS10-NBL1, MIDEAS, MIOS, MIR1251, MIR1284, MIR1293, MIR149, MIR155, MIR181C,
MIR181D, MIR205, MIR205HG, MIR211, MIR23A, MIR23AHG, MIR24-2, MIR27A, MIR3122, MIR3131, MIR3150B, MIR3178, MIR3193, MIR324, MIR3646, MIR3654, MIR365A, MIR375, MIR3935, MIR3936HG, MIR4251, MIR4252, MIR4256, MIR4269, MIR4295,
MIR4314, MIR4328, MIR4429, MIR4471, MIR4472-2, MIR4476, MIR4492, MIR4503, MIR4519, MIR4530, MIR4638, MIR4648, MIR4651, MIR4669, MIR4675, MIR4708, MIR4729, MIR4736, MIR4738, MIR548AD, MIR548H2, MIR548H4, MIR563, MIR618, MIR630,
MIR639, MIR759, MIR762, MIRLET7I, MISP, MKKS, MKNK1, MLLT11, MLPH, MOB4, MOSPD2, MPC2, MPP4, MPST, MRI1, MROH7, MROH7-TTC4, MROH8, MRPL30, MRPL44, MRPL46, MRPL57, MRPL9, MRPS11, MRPS14,
MS4A7, MSMB, MSX2, MT1A, MT2A, MTHFR, MTIF2, MTMR1, MTMR14, MTMR4, MTMR9, MTO1, MTRF1L, MTRFR, MUC20, MUC5B, MYB, MYC, MYL12A, MYL12B, MYLIP, MYO6, MYORG, N4BP2, NAA20,
NAA38, NAA80, NAALADL2, NAB2, NAF1, NAMPT, NANP, NAPEPLD, NAT8B, NBN, NDUFAF5, NDUFC2, NDUFC2-KCTD14, NEAT1, NEBL, NECTIN2, NEK1, NEK2, NEMF, NETO2, NEU1, NFATC4, NFE2L2, NFKBIA, NFKBIL1,
NFYC, NHLRC4, NIF3L1, NIPA2, NIPAL2, NIPSNAP1, NKIRAS1, NMI, NMRAL1, NOC3L, NOCT, NOL4, NOL8, NOP14-AS1, NOP58, NOX3, NOXRED1, NPAS4, NPC2, NPNT, NR0B2, NR2F2, NRK, NRP1, NSUN3,
NSUN6, NT5DC3, NT5E, NUBPL, NUCB2, NUCKS1, NUDT16L2P, NUDT3, NUDT9, NVL, NXPE3, OAZ3, ODAM, OLMALINC, OLR1, OR10K2, OR8S1, ORAI3, OSBP, OSBPL10, OSBPL6, OSGIN2, OTUD7B, OVOL1, OVOL2,
P2RX7, PA2G4P4, PABPC4L, PADI3, PALS1, PAN3, PAN3-AS1, PARD3B, PARP4, PATJ, PATZ1, PAWR, PCCA, PCF11, PCM1, PDCD4, PDCL3, PDE3B, PDE8A, PDS5A, PDZD2, PDZD7, PDZK1, PERP, PEX13,
PEX3, PEX7, PFDN1, PGRMC2, PHACTR1, PHF13, PHF2, PHF6, PHKB, PHOSPHO2, PHOSPHO2-KLHL23, PHTF2, PIGC, PIGP, PIK3C2G, PIK3CA, PIK3CB, PIK3R3, PIKFYVE, PITPNM1, PIWIL3, PKM, PKP1, PKP4, PLA2G15,
PLA2G4B, PLA2G4F, PLAC1, PLAC8, PLCE1, PLD1, PLEKHB2, PLGRKT, PLK2, PLPP4, PLS1, PM20D1, PMEPA1, PMF1, PMF1-BGLAP, PNLIPRP1, PNN, PNRC1, POLDIP2, POLR1C, POLR1G, POLR3B, POLR3G, POR, PP14571,
PPA1, PPARD, PPEF1, PPIC, PPIL3, PPM1K, PPP1R12B, PPP1R13L, PPP1R14B, PPP1R15A, PPP1R15B, PPP1R26, PPP1R3C, PPP2R5A, PPP2R5E, PPP4R3B, PRDM10, PRDM10-DT, PRDM4, PRDX6, PRELID1, PRKAB2, PRKAR1B, PRKCI, PRLR,
PRPF38B, PRPF40A, PRPS1, PRPSAP1, PRR11, PRR15, PRR15L, PRR18, PRRC1, PRRT1, PRSS22, PRSS27, PRSS41, PRXL2A, PSAP, PSMA1, PSMB2, PSMB4, PSMC4, PSMD2, PSMD5, PSMD7, PSME4, PSMG1, PTEN,
PTGR1, PTGR2, PTH1R, PTP4A2, PTPN21, PTPN4, PTPRB, PTPRE, PTPRG, PTPRQ, PTRH2, PUS10, PXMP4, QPCTL, RAB20, RAB24, RAB26, RAB2B, RAD18, RAD23B, RAET1L, RALA, RALBP1, RANBP2, RANBP9,
RARA, RARG, RASA1, RASAL1, RASEF, RASSF3, RBBP4, RBBP8NL, RBL2, RBM27, RBM39, RBM45, RBM47, RBM8A, RCAN3, RCAN3AS, RDH16, RDX, REPS1, RESF1, REXO4, RFC3, RFESD, RFWD3, RGPD5,
RGPD8, RGS16, RHBDD2, RHBDD3, RHBG, RHCG, RHOBTB1, RHOBTB3, RHOD, RIBC1, RIGI, RIOK3, RIPK2, RITA1, RMDN1, RMDN3, RMI1, RMND1, RNASE4, RND3, RNF125, RNF128, RNF151, RNF168, RNF207,
RNF223, RNF224, RNF39, RNF43, RNU11, RNU4ATAC, RPL10A, RPL15, RPL18, RPL24, RPL26, RPL32P3, RPL35, RPL36AL, RPN2, RPRD2, RPS11, RPS19, RPS2, RPS6, RPTOR, RRBP1, RTL10, RUSF1, S100A10,
S100A11, S100A12, S100PBP, SACK1A, SACK1B, SALL4, SASH1, SBK2, SCAF11, SCAND1, SCARNA2, SCARNA27, SCARNA6, SCFD1, SCMH1, SDCBP, SEC31A, SECISBP2L, SELENOP, SEMA3B, SEMA3C, SEMA3E, SEMA4C, SEPSECS, SEPTIN12,
SEPTIN8, SERHL, SERPINA3, SETD5, SFXN3, SGCA, SGK3, SGMS2, SGPL1, SH3GLB2, SH3RF2, SH3TC2, SHC3, SHC4, SHCBP1L, SHISA9, SHPRH, SHTN1, SIGLEC5, SIK1, SIPA1L3, SIRT4, SIX2, SIX5, SKA2,
SKA3, SKIC3, SKIL, SLC12A2, SLC13A2, SLC1A5, SLC20A1, SLC22A5, SLC25A24, SLC25A26, SLC25A28, SLC25A30, SLC25A45, SLC2A10, SLC2A13, SLC2A3, SLC35B3, SLC35D1, SLC35E2A, SLC36A1, SLC38A1, SLC39A6, SLC44A1, SLC45A4, SLC52A3,
SLC5A11, SLC66A3, SLC75A1, SLC7A2, SLC7A6, SLC9A1, SLEAR, SLITRK6, SLX4IP, SMARCA5, SMARCD2, SMC1A, SMC3, SMC5, SMG7, SMG7-AS1, SMG8, SMIM14, SMUG1, SNAI3, SNAP25, SNAR-E, SNHG29, SNHG9, SNORA11B,
SNORA50C, SNORA57, SNORA64, SNORA78, SNORD104, SNORD114-1, SNORD114-2, SNORD114-3, SNORD19, SNORD1C, SNORD35B, SNORD45B, SNORD49A, SNORD49B, SNORD63, SNORD74, SNORD75, SNORD76, SNORD77, SNRNP70, SNRPD1, SNRPD2, SNRPE, SNX13, SNX29,
SNX3, SNX5, SOX13, SPAG4, SPAG9, SPARC, SPHK2, SPMIP5, SPOP, SPPL2A, SPRED2, SPTSSB, SRCAP, SRD5A3, SREK1, SRI, SRP72, SRRT, SS18, SSBP1, SSBP2, SSR4P1, SSUH2, ST6GAL1, ST6GALNAC1,
STAG1, STARD4, STARD5, STAT1, STBD1, STC1, STC2, STK11IP, STK40, STON2, STRN, STS, STT3B, STX19, STX6, STYXL1, SUGT1, SULF2, SULT2B1, SUPT4H1, SVIL, SYBU, SYCN, SYDE2, SYF2,
SYT12, SYT8, SYTL2, SYTL5, TACSTD2, TADA1, TAF1B, TAF8, TAGLN2, TAL2, TANK, TAOK3, TARDBP, TARP, TARS1, TAS2R13, TASP1, TAX1BP1, TBC1D12, TBCC, TBL1X, TBL1XR1, TBX3, TCHHL1, TDRD12,
TDRD5, TECR, TEDC1, TENT5A, TENT5C, TFAP2A, TFAP2C, TFB2M, TFF1, TFF3, TFPI, TGFA, TGFB2, TGFBR2, THAP3, THAP7, THAP7-AS1, THEM4, THOC6, THPO, TIGD1, TIPARP, TIPARP-AS1, TJP1, TJP2,
TKTL2, TLE1, TLE3, TM4SF4, TMBIM4, TMED10, TMEM105, TMEM106B, TMEM135, TMEM140, TMEM14B, TMEM18, TMEM184A, TMEM205, TMEM212, TMEM229A, TMEM229B, TMEM243, TMEM41A, TMEM60, TMOD3, TMPRSS11E, TMPRSS11F, TMPRSS13, TMSB4X,
TMTC2, TNFRSF18, TNFSF15, TNNT2, TNPO1, TNPO2, TNRC18, TNRC6A, TNS1, TOB1, TOMM22, TOP3B, TOR1AIP1, TOR1AIP2, TOX4, TP53INP1, TP53INP2, TP53TG1, TPBG, TPD52L1, TPD52L2, TPK1, TPM3, TPRKB, TRAF4,
TRAF5, TRAPPC9, TRIB1, TRIL, TRIM25, TRIM34, TRIM37, TRIM41, TRIM45, TRIP12, TRIQK, TRPS1, TSC22D2, TSEN34, TSEN54, TSFM, TSLIG1, TSLIG3B, TSPAN5, TSPEAR, TSPYL4, TSPYL5, TST, TTC13, TTC14,
TTC3, TTC32, TTC39A, TTC8, TUBE1, TUBG2, TUBGCP5, UACA, UAP1, UBA52, UBALD2, UBE2A, UBE2B, UBE2D1, UBFD1, UBL4A, UBP1, UCA1, UFL1, UGT1A6, UIMC1, UNC13D, UNK, UNKL, UPK1A,
UQCC4, USP25, USP34, USP38, USP53, USP54, USP9X, USPL1, UTP25, VAMP4, VAMP5, VCPKMT, VEGFC, VEPH1, VEZF1, VIPAS39, VIPR1, VIRMA, VMA12, VMP1, VPS26C, VSIG10, VTA1, VTI1A, WBP4,
WDFY1, WDPCP, WDR11, WDR20, WDR24, WDR27, WDR44, WDR6, WDR74, WDR76, WDR77, WDR87, WFDC13, WWC3, WWOX, WWP1, XIAP, XPA, XPO1, YARS1, YEATS2, YIPF3, YLPM1, YWHAZ, YY1AP1,
ZBED5, ZBTB2, ZBTB20, ZBTB37, ZBTB40, ZBTB7B, ZC2HC1A, ZC3H13, ZC3H15, ZC3H4, ZC3H8, ZDHHC4, ZDHHC5, ZDHHC6, ZFAND3, ZFP36L2, ZFPM1, ZG16B, ZHX2, ZKSCAN2, ZMYND11, ZNF141, ZNF212, ZNF219, ZNF26,
ZNF271P, ZNF280C, ZNF281, ZNF292, ZNF322, ZNF337, ZNF341, ZNF367, ZNF395, ZNF410, ZNF433, ZNF44, ZNF48, ZNF485, ZNF507, ZNF518A, ZNF568, ZNF669, ZNF670, ZNF670-ZNF695, ZNF689, ZNF736, ZNF737, ZNF750, ZNF76,
ZNF768, ZNF785, ZNF823, ZNF829, ZNF860, ZNRF1, ZSCAN26, ZSCAN30, ZYX

Gene list: GATA3_MCF-7_hg19_2
